JUNB (JunB proto-oncogene, AP-1 transcription factor subunit)
Homo sapiens, ChEA3 tissue library, urinary

Content: genes co-expressed with the factor in samples of this tissue

Co-expressed genes (300):
SOCS3, CSRNP1, IER2, ZFP36, FOS, FOSB, KLF4, ATF3, EGR1, DUSP2, JUN, KLF2, DUSP1, PPP1R15A, NR4A1, EGR2, PIM1, MIDN, JUND, CBX4, NR4A2, WAS, GADD45B, BTG2, FAM89B,
DUSP5, SLC25A25, HES1, NCF4, IRF1, CLEC10A, IRF2BPL, ZFP36L2, ZFP36L1, NFKBIA, SOCS1, SPI1, CEBPD, OSM, ID1, PLK3, BTG1, JDP2, PNRC1, CCL4L2, PTGER4, TPSB2, RPS23P8, CCL4, RGS1,
ACKR1, IER5, CD4, CD37, MCL1, APOBEC3H, HCLS1, RGCC, OTUD1, TPSAB1, HCST, METRNL, CXCR5, BCL11B, ZNF331, C11orf96, MTND4P24, SLC15A3, PTK2B, KDM6B, CD69, GZMM, PSMB10, PLEK, IER5L,
TAGAP, TBX21, CYGB, SIT1, GLCCI1, GPSM3, XCL2, CTC-398G3.1, CBFA2T3, ZC3H12A, AC092933.3, VSIR, KLF6, CD8B, TRIB1, PTPRCAP, SIRPG, CH17-8C20.5, RP5-1174J21.1, SERTAD1, GZMA, YPEL3, TRAC, RP11-425L10.1, GMFG,
FCRL6, BCL3, IGHG4, CST3, NR4A3, RP11-12M9.3, LTB, MTND6P3, IGHG3, HLA-DRB3, SLC25A28, AC008759.1, C1QA, ARHGAP30, CTD-2320J21.1, MTND6P4, RP11-563H6.1, RP11-40C6.2, PLEKHO2, TLNRD1, CCL8, TRBC2, EIF1P3, GGTA1P, RPL34P34,
FGFBP2, IFNG, RARA, CPNE5, MTCO1P24, TRGC2, TAMALIN, RP11-655G22.2, RP11-328L11.1, RP11-174N3.4, HLA-DPB1, IGLC7, RPL7P2, RP11-253E3.1, DOK2, RP5-1052M9.1, RP11-67P15.1, HMGB1P22, MTND4LP1, CTA-276O3.4, GZMK, RP11-234N17.1, RGS2, MTND4P13, TBC1D22A,
OR2W5, RP11-771F20.1, SNRPFP1, CCDC74BP1, MTCO2P2, RP11-345J4.6, IGLC1, MEF2D, RPL35AP4, C19orf38, CTD-2184D3.1, AC008065.1, RPL32P14, PHF2, SERTAD3, CMTM7, SIGLEC7, CXCR3, CD8A, RP5-1099D15.1, IGHV7-34-1, CD3D, CDK2AP2, HERPUD2, KLRF1,
CD79A, RPS20P14, RP11-36C20.1, RAB20, TIMM8BP2, PPIAL4E, IGHGP, ROBO2P1, RP11-277P12.6, HLA-DRB1, PER1, CD83, MAFK, RUNX3, ELF3, MVB12B, EOMES, FGD3, BTF3P14, RPL10P3, WWC3, MS4A7, RPL7P9, NLRP3, PTPN6,
IRF8, CCDC9, CRTAM, PEX39, XCL1, FAM53B, CTSW, MS4A4A, MYO1G, CXCR4, DUSP4, CLEC4A, RP11-692N5.2, AC092066.6, CORO1B, KRT17P1, TRBC1, ZBTB7A, CIMIP2A, TLE2, ARL2BPP6, AC019084.7, RAB4B, FBXW4, CXCL13,
AC012671.2, ARHGAP9, IFITM2, VPS37B, TRBV3-1, CYCSP45, PDCD1, NKG7, RAP2B, TAOK3, MTCO1P3, ADCYAP1, FNBP1, RNASE1, MIDEAS, TENT4B, MBD6, RPL18AP3, FGR, RTN3P1, RP11-43D4.2, NCF1C, NR1H2, CTC-505O3.1, AL645728.1,
RP11-24C14.1, PIP5K1C, CD247, SERF2, BTF3P11, RPL41P2, CRIP2, GIMAP5, SPSB3, IGFLR1, ARID5A, BBLN, LRRC25, RP11-283C24.2, CLEC9A, BCL2A1, COX7CP1, ARC, SMAD7, EML3, ATP5F1EP2, MS4A2, TYROBP, OR4D6, PIM3,
KRTCAP2, FASLG, CDC42EP5, AC005786.3, FSCN3, MYLIP, ID3, IGHV1-68, OSR2, FYB1, MAP3K8, CTD-2528L19.3, MOSPD3, KRTAP4-16, RP5-892F13.2, GPR183, GRK2, GAK, CXCL16, CLDN4, TIGIT, ZNF362, RASSF5, RALGDS, TOB1
